Gene-disease associations from all sources, text mining included, DisGeNET
Organism: Homo sapiens
Each line gives the genes, then the name.

TRIM21 -> Polyclonal gammopathy
ACTB, CRP, TNFSF13B, RNPC3 -> Polyclonal hypergammaglobulinemia
PITX2 -> Polycoria
ALG9 -> Polycystic Kidney Disease, Potter Type I, with Microbrachycephaly, Hypertelorism, and Brachymelia
PKD2 -> Polycystic kidney disease, type 1
PKD1, TSC2 -> Polycystic kidneys, severe infantile with tuberous sclerosis
VHL -> Polycythemia due to erythropoietin
VHL -> Polycythemia due to excess erythopoetin production
VHL -> Polycythemia due to fall in plasma volume
VHL -> Polycythemia due to high altitude
VHL -> Polycythemia due to stress
GLI3 -> Polydactyly affecting the 3rd finger
GLI3 -> Polydactyly affecting the 4th finger
GLI3, CCND2, FAM92A -> Polydactyly, Postaxial, Type A1
GLI3 -> Polydactyly, preaxial 4
GABRA2, OPRL1 -> Polydrug abuse
TNFRSF8, POU5F1, POU5F1P3, POU5F1P4 -> Polyembryoma
AIRE -> Polyglandular Deficiency Syndrome, Persian-Jewish Type
EPO -> Polyglobulia
GBE1, TGM5, TARDBP -> Polyglucosan Body Disease, Adult Form
RBCK1 -> Polyglucosan body myopathy type 1
STRADA -> Polyhydramnios, Megalencephaly, And Symptomatic Epilepsy
TUBA8, PEX26 -> Polymicrogyria With Optic Nerve Hypoplasia
ARX -> Polymicrogyria, Asymmetric
FIG4 -> Polymicrogyria, Bilateral Occipital
SMN1, SMN2 -> Polyminimyoclonus
HLA-A, IL6, NCAM1, SPN, WG -> Polymorphic Reticulosis
TRDN -> Polymorphic Ventricular Tachycardia by ECG Finding
PRKD1 -> Polymorphous low grade adenocarcinoma of salivary gland
CYP19A1 -> Polymyalgia
MECP2, KCNA2 -> Polymyoclonus
CYP27B1, IL1A, IL1B, IL6, TNF -> Polymyositis Ossificans
CYP27B1, IL1A, IL1B, IL6, TNF -> Polymyositis, Idiopathic
GLO1, RANBP2 -> Polyneuritis
EPO, SCP2, PNPLA6 -> Polyneuropathy, Critical Illness
EPO, SCP2, PNPLA6, TTR, FAP -> Polyneuropathy, Familial
ABHD12 -> Polyneuropathy, Hearing Loss, Ataxia, Retinitis Pigmentosa, And Cataract
ABHD12 -> Polyneuropathy, hearing loss, ataxia, retinitis pigmentosa, cataract syndrome
AR -> Polyorchism
CDKN2A, FGF2, H3P10 -> Polyp in nasopharynx
